SPATA46 (Homo sapiens): relations recorded in curated interaction databases

SPATA46 interacts with APP (BioGRID) [PMID 21832049]; ATN1 (IntAct) [PMID 32814053]; CCDC85B (IntAct/BioGRID/HPRD) [PMID 16189514]; CEP95 (BioGRID) [PMID 26186194, 33961781]; CRYAA (IntAct) [PMID 32814053]; CSNK1A1 (IntAct/BioGRID) [PMID 26186194, 28514442, 33961781]; CTPS2 (BioGRID) [PMID 33961781]; CYSRT1 (IntAct/BioGRID) [PMID 32296183]; DYNC1H1 (IntAct) [PMID 32814053]; ENKD1 (IntAct) [PMID 32296183]; GAPVD1 (IntAct/BioGRID) [PMID 26186194, 28514442, 33961781]; HLCS (IntAct/BioGRID) [PMID 26186194, 28514442, 32296183, 33961781]; HNRNPH3 (IntAct) [PMID 32814053]; KLK6 (IntAct) [PMID 32814053]; KRT34 (IntAct/BioGRID) [PMID 32296183]; MDM4 (IntAct/BioGRID) [PMID 26186194, 28514442, 33961781]; MGLL (IntAct/BioGRID) [PMID 26186194, 28514442, 33961781]; NAA10 (BioGRID) [PMID 33961781]; NISCH (BioGRID) [PMID 33961781]; OGFOD1 (BioGRID) [PMID 33961781]; RAB13 (BioGRID) [PMID 33961781]; RBPMS (IntAct/BioGRID) [PMID 25416956]; SNX22 (BioGRID) [PMID 33961781]; SNX24 (IntAct/BioGRID) [PMID 26186194, 28514442, 33961781]; TBL1X (BioGRID) [PMID 33961781].
SPATA46 interacts with TJP1 (BioGRID) [PMID 33961781]; TLX3 (IntAct/BioGRID) [PMID 32296183]; TP53 (BioGRID) [PMID 33961781]; TRAF1 (IntAct/BioGRID) [PMID 32296183]; TUBA1A (BioGRID) [PMID 33961781]; TYW5 (IntAct/BioGRID) [PMID 26186194, 28514442, 33961781]; USP34 (BioGRID) [PMID 33961781].